GO term: lysosomal lumen acidification
Species: Bos taurus
Database: Gene Ontology annotations
Description: Any process that reduces the pH of the lysosomal lumen, corresponding to an increase in hydrogen ion concentration.
Identifier: GO:0007042
Synonyms: lysosome pH reduction
Parent terms: is a vacuolar acidification
Aspect: biological process
Evidence codes: IBA biological aspect of ancestor; IEA electronic annotation; ISS sequence or structural similarity

Genes annotated directly (8):
- ATP6AP2 (ATPase H+ transporting accessory protein 2): involved in, ISS
- ATP6V1H (ATPase H+ transporting V1 subunit H): involved in, IBA
- CLN5 (CLN5 intracellular trafficking protein): involved in, ISS; IEA
- GRN (granulin precursor): involved in, IEA
- LAMP1 (lysosomal associated membrane protein 1): involved in, IEA; ISS
- PPT1 (palmitoyl-protein thioesterase 1): involved in, IEA; ISS; ISS PMID:8895569
- TMEM9 (transmembrane protein 9): involved in, IEA
- VMA22 (vacuolar ATPase assembly factor VMA22): involved in, ISS
